Organism: Homo sapiens
Source: Enrichr
Each entry lists genes taking part in a curated pathway.

NANOS3, CAV1, NOSTRIN, WASL, DNM2 (NOSTRIN Mediated eNOS Trafficking R-HSA-203641)
RXRA, RXRB, NRIP1, NR1H3, PCK1 (NR1H2 And NR1H3 Regulate Gene Expression Linked To Gluconeogenesis R-HSA-9632974)
RXRA, RXRB, PLIN1, NR1H3, NR1H2 (NR1H2 And NR1H3 Regulate Gene Expression Linked To Triglyceride Lipolysis In Adipose R-HSA-9031528)
MYLIP, RXRA, RXRB, NR1H3, NR1H2 (NR1H2 And NR1H3 Regulate Gene Expression To Limit Cholesterol Uptake R-HSA-9031525)
CADM3, CADM1, NECTIN1, PVR, NECTIN4, NECTIN3, NECTIN2 (Nectin/Necl Trans Heterodimerization R-HSA-420597)
LCK, CD4, AP2B1, AP2S1, AP2A2, AP2A1, ATP6V1H, AP2M1 (Nef Mediated CD4 Down-regulation R-HSA-167590)
CD8B, AP2B1, AP2S1, AP2A2, AP2A1, ATP6V1H, AP2M1 (Nef Mediated CD8 Down-regulation R-HSA-182218)
LCK, ELMO1, PKN2, FYN, CD247, DOCK2, HCK, RNASE1 (Nef And Signal Transduction R-HSA-164944)
MAP2K2, MAP2K1, MAPK3, MAPK1, BRAF, RNASE3 (Negative Feedback Regulation Of MAPK Pathway R-HSA-5674499)
SRC, DCC, UNC5B, UNC5C, UNC5A, PTPN11, UNC5D, NTN1 (Netrin Mediated Repulsion Signals R-HSA-418886)
NFASC, CNTNAP1, DCX, NRCAM, ANK1, SDCBP, CNTN1 (Neurofascin Interactions R-HSA-447043)
APH1B, NOTCH3, APH1A, PSENEN, YBX1, PSEN1, PSEN2, NCSTN (Noncanonical Activation Of NOTCH3 R-HSA-9017802)
NRP2, MPP3, DLG1, CNTN2, LLGL1, NRCAM, ANK1 (NrCAM Interactions R-HSA-447038)
NPFFR1, NPFFR2, NPFF, HCRTR1, QRFP, QRFPR, HCRT, CD200R1 (Orexin And Neuropeptides FF And QRFP Bind To Their Respective Receptors R-HSA-389397)
SLC22A7, SLC22A6, SLC22A8, SLC22A11, SLC22A12 (Organic Anion Transport R-HSA-561048)
PRKACG, MLXIPL, PRKCA, PRKACB, PFKFB1 (PKA-mediated Phosphorylation Of Key Metabolic Factors R-HSA-163358)
PARG, FEN1, PARP2, PARP1, APEX1, LRIG1, ADPRS, POLG2 (POLB-Dependent Long Patch Base Excision Repair R-HSA-110362)
PPP2CB, PPP2R1B, MLXIPL, PPP2R1A, PPP2R5D, PFKFB1, PPP2CA (PP2A-mediated Dephosphorylation Of Key Metabolic Factors R-HSA-163767)
PELP1, EPAS1, PTK6, HIF1A, NR3C1 (PTK6 Expression R-HSA-8849473)
CDKN1B, CCND1, CCNE1, CDK4, CDK2, PTK6 (PTK6 Regulates Cell Cycle R-HSA-8849470)
GPNMB, LRRK2, PTK6, HIF1A, HBEGF, EGFR (PTK6 Promotes HIF1A Stabilization R-HSA-8857538)
KCND1, KCND2, KCNIP1, KCND3, KCNIP2, KCNIP3, KCNIP4 (Phase 1 - Inactivation Of Fast Na+ Channels R-HSA-5576894)
IL4I1, QDPR, KYAT1, PAH, ASRGL1, PCBD1 (Phenylalanine Metabolism R-HSA-8964208)
ENTPD1, ENTPD2, ENTPD3, ENTPD4, ENTPD5, ENTPD6, ENTPD7, ENTPD8 (Phosphate Bond Hydrolysis By NTPDase Proteins R-HSA-8850843)
NUDT9, ADPRM, NUDT18, NUDT1, NUDT16, NUDT15, NUDT5 (Phosphate Bond Hydrolysis By NUDT Proteins R-HSA-2393930)
FZR1, CCNB1, PLK1, FBXO5, CDK1, CDC20 (Phosphorylation Of Emi1 R-HSA-176417)
AGO4, AGO2, AGO3, AGO1, TNRC6A, TNRC6B, TNRC6C (Post-transcriptional Silencing By Small RNAs R-HSA-426496)
NOTCH3, POGLUT1, NOTCH4, NOTCH1, NOTCH2, POFUT1 (Pre-NOTCH Processing In Endoplasmic Reticulum R-HSA-1912399)
PCMT1, MSRA, TXN2, MSRB3, MSRB1, MSRB2 (Protein Repair R-HSA-5676934)
SLC16A1, BSG, SLC16A7, EMB, SLC16A8, SLC16A3 (Proton-coupled Monocarboxylate Transport R-HSA-433692)
NRAS, SPRED3, SPRED2, SPRED1, NF1, HRAS (RAS Signaling Downstream Of NF1 Loss-Of-Function Variants R-HSA-6802953)
RHOT1, RAP1GDS1, TRAK2, MYO19, TRAK1 (RHOT1 GTPase Cycle R-HSA-9013425)
RHOT2, RAP1GDS1, MFN2, TRAK2, MYO19, TRAK1, MFN1 (RHOT2 GTPase Cycle R-HSA-9013419)
ROBO3, PPP3CB, PRKACG, PRKAR2A, PRKCA, PRKACB, AKAP5, ROBO2 (ROBO Receptors Bind AKAP5 R-HSA-9010642)
RPS6KA6, RPS6KA1, PDPK1, RPS6KA3, RPS6KA2, MAPK3, MAPK1 (RSK Activation R-HSA-444257)
CBFB, GPAM, RUNX1, AXIN1, ESR1, KCTD6 (RUNX1 Regulates Estrogen Receptor Mediated Transcription R-HSA-8931987)
TJP1, OCLN, CLDN5, CBFB, RUNX1 (RUNX1 Regulates Expression Of Components Of Tight Junctions R-HSA-8935964)
BLK, ELF2, ELOF1, CBFB, PAX5, RUNX1 (RUNX1 Regulates Transcription Of Genes Involved In BCR Signaling R-HSA-8939245)
CBFB, RSPO3, RUNX1, AXIN1, ESR1, FOXP3 (RUNX1 Regulates Transcription Of Genes Involved In WNT Signaling R-HSA-8939256)
SOCS3, SOCS4, SERPINB13, CBFB, CTSL, CTSK, RUNX1, CTSV (RUNX1 Regulates Transcription Of Genes Involved In Differentiation Of Keratinocytes R-HSA-8939242)

Collection: Reactome 2022
